PD218663
Homo sapiens, Probes & Drugs

Targets (7):
- ALDH1A1 (aldehyde dehydrogenase 1 family member A1): biochemical pActivity 4.7
- AOC3 (amine oxidase copper containing 3): cellular pActivity 5.39
- KMT2A (lysine methyltransferase 2A): biochemical pActivity 4.7
- LASR: biochemical pActivity 5.74
- MASP2 (MBL associated serine protease 2): biochemical pActivity 4.2
- MEN1 (menin 1): biochemical pActivity 4.7
- NUDT1 (nudix hydrolase 1): biochemical pActivity 4.75; cellular pActivity 4.36
